unfolding
Homo sapiens, Harmonizome dataset GeneRIF Biological Term Annotations

Set type: biological term
Association: gene-biological term associations from literature-supported statements describing functions of genes
Measurement: association by literature curation

Genes (105):
ACP3, ADAMTS13, AGXT, ALB, AMBP, APOA1, APOB, APOC1, APOE, APP, ARF6, ATOX1, ATXN3, B2M, BBC3, BCL2L2, BID, BLVRA, BRCA1, C3, CBS, CD302, CD44, CDKN2D, CLIC1,
CLPB, CLPP, CLPX, COMT, CP, CRKL, CRYAA, CRYAB, CRYBA1, CRYBB2, CRYGC, CRYGD, CRYGS, DEFA1B, DYNLL1, EGLN1, ESR1, ETS1, F2, FARS2, FGG, FLNA, FN1, FXN, GALK1,
GP1BA, GP1BB, GP5, GP9, GSTP1, HLA-DRB1, HSD3B2, HSP90AA1, HSPA1A, HSPB8, HTRA1, IL1R1, INS, ITGA2B, ITGB3, KHSRP, LCK, LMNA, LTA4H, LYZ, MB, MDM2, MGMT, MICAL1, MPO,
MYOC, NDUFS3, NPM1, NR3C1, ORM2, PAH, PPP2R1A, PRDX5, PRKN, PRNP, RPA1, S100B, SEPTIN4, SERPINA1, SMAD4, SNCA, SOD1, STAR, STT3B, TARDBP, TERC, TNF, TP53, TTN, TTR,
UBC, UBTF, VWF, XBP1, YWHAZ
